GO term: positive regulation of matrix metallopeptidase secretion
Species: Gallus gallus
Database: Gene Ontology annotations
Description: Any process that activates or increases the frequency, rate or extent of matrix metallopeptidase secretion.
Identifier: GO:1904466
Synonyms: positive regulation of MMP secretion; up regulation of matrix metallopeptidase secretion; up regulation of MMP secretion; up-regulation of matrix metallopeptidase secretion; up-regulation of MMP secretion; upregulation of matrix metallopeptidase secretion
Parent terms: is a positive regulation of protein secretion; is a regulation of matrix metallopeptidase secretion
Regulates: positively regulates matrix metallopeptidase secretion
Aspect: biological process
Evidence codes: IEA electronic annotation

Genes annotated directly (1):
- TLR4 (toll like receptor 4): involved in, IEA
